SAP18 (Sin3A associated protein 18)
Homo sapiens, RegNetwork

Targets (8):
RPS3A, SIN3A, HDAC1, IKZF1, POLE2, SUFU, TADA3, NOL12
